Organism: Homo sapiens
Source: Gene Ontology annotations
Aspect: molecular function
Evidence codes: IBA biological aspect of ancestor; IDA direct assay; IEA electronic annotation; IMP mutant phenotype; IPI physical interaction; ISS sequence or structural similarity; TAS traceable author statement

Genes annotated directly (22):
- ENG (endoglin): contributes to, IPI with UniProtKB:P07200 PMID:9872992; IPI with TGFB3 PMID:9872992 | enables, IPI with TGFB1 PMID:1326540; IPI with TGFB3 PMID:1326540; IPI with TGFB1 PMID:8370410; IEA
- VASN (vasorin): enables, IPI with TGFB1 PMID:15247411; IBA
- ACVR1 (activin A receptor type 1): enables, IDA PMID:8242742; IEA
- TSKU (tsukushi, small leucine rich proteoglycan): enables, ISS; IEA
- TGFBR3: contributes to, IPI with TGFB2 PMID:11157754; IBA | enables, IDA PMID:11157754; IDA PMID:12958365; IEA
- HYAL2 (hyaluronidase 2): enables, ISS; IEA
- TGFBR2: contributes to, IPI with TGFB2 PMID:11157754; IPI with TGFB2 PMID:7852346 | enables, IDA PMID:11157754; IPI with TGFB1 PMID:1326540; IPI with TGFB1 PMID:1333888; IPI with TGFB3 PMID:1333888; 7 more
- TGFB3: enables, IDA PMID:18243111
- TGFBR3L: contributes to, IBA
- TGFBR1: contributes to, IDA PMID:11157754; IMP PMID:1333888 | enables, IPI with TGFB1 PMID:1326540; IDA PMID:14633705; ISS; IEA
- WFIKKN1 (WAP, follistatin/kazal, immunoglobulin, kunitz and netrin domain containing 1): enables, IDA (has input BMP2; has input BMP4; has input TGFB1) PMID:21054789; IBA; IEA
- THBS1 (thrombospondin 1): enables, TAS PMID:9304800; ISS; IEA
- WFIKKN2 (WAP, follistatin/kazal, immunoglobulin, kunitz and netrin domain containing 2): enables, IPI with MSTN (occurs in blood serum) PMID:12595574; IDA (has input BMP2; has input BMP4; has input TGFB1) PMID:21054789; IBA; IEA
- ACVRL1 (activin A receptor like type 1): enables, IPI with UniProtKB:P07200 PMID:8242742; IEA
- NRROS (negative regulator of reactive oxygen species): enables, IPI with TGFB1 PMID:29909984; IBA; IEA
- LTBP1: enables, IPI with TGFB1 (occurs in fibroblast) PMID:10930463; IPI with TGFB3 PMID:10930463; IPI with TGFB2 PMID:10930463; IPI with TGFB1 PMID:18672106; 5 more
- ITGAV (integrin subunit alpha V): enables, ISS
- LRRC32 (leucine rich repeat containing 32): enables, IPI with TGFB1 PMID:19651619; IPI with TGFB2 PMID:19651619; IDA PMID:22278742; IBA; 1 more
- CD36 (CD36 molecule (CD36 blood group)): enables, ISS
- LTBP4: enables, IPI with TGFB1 PMID:10930463; IDA PMID:9660815; IBA; IEA
- LTBP3: enables, IPI with TGFB1 PMID:10930463; IPI with TGFB3 PMID:10930463; IPI with TGFB2 PMID:10930463; IPI with TGFB1 PMID:18672106; 1 more
- TWSG1 (twisted gastrulation BMP signaling modulator 1): enables, IDA PMID:17164348

GO term: transforming growth factor beta binding
Binding to TGF-beta, transforming growth factor beta, a multifunctional peptide that controls proliferation, differentiation and other functions in many cell types.
Identifier: GO:0050431
Synonyms: TGF-beta binding; TGFbeta binding
Parent terms: is a growth factor binding; is a cytokine binding
